Organism: Mus musculus
Source: Mouse Genome Informatics, Mammalian Phenotype annotations of single-gene genotypes

Genes whose perturbation gives this phenotype (98):
- Rec9: Rec9/?
- Skc43: Skc43/Skc43<+>
- rslk: rslk/rslk
- Mhdawbs5: Mhdawbs5/Mhdawbs5<+>
- Rps21 (ribosomal protein S21): Rps21<em1Utr>/Rps21<+> PMID:33949947
- Rgsc713: Rgsc713/Rgsc713<+>
- Rgsc1742: Rgsc1742/Rgsc1742<+>
- Snrnp40 (small nuclear ribonucleoprotein 40 (U5)): Snrnp40<swp>/Snrnp40<swp> PMID:31427773; Snrnp40<em1Btlr>/Snrnp40<swp> PMID:31427773
- Idc (iris dysplasia with cataract): Idc/Idc<+> PMID:3209064
- Mhdaali20: Mhdaali20/Mhdaali20<+>
- Mhdakta19: Mhdakta19/Mhdakta19<+>
- Shmu: Shmu/Shmu<+> PMID:15384171
- bhv4: bhv4/?
- Rgsc1545: Rgsc1545/Rgsc1545<+>
- Ets1 (Ets proto-oncogene 1, transcription factor): Ets1<vs>/Ets1<vs>; Ets1<tm2Jml>/Ets1<+> PMID:35899771
- Gena26: Gena26/Gena26<+>
- Fscn1 (fascin actin-bundling protein 1): Fscn1<Gt(OST124903)Lex>/Fscn1<Gt(OST124903)Lex> PMID:23633513
- f: f/f PMID:7690622
- Whto (white toes): Whto/Whto<+> PMID:10932191
- Dock7 (dedicator of cytokinesis 7): Dock7<mnlt>/Dock7<mnlt> PMID:19202056
- Gn: Gn/Gn<+> PMID:15384171
- Dsht: Dsht/Dsht<+>
- Mysm1 (myb-like, SWIRM and MPN domains 1): Mysm1<tm1a(KOMP)Wtsi>/Mysm1<tm1a(KOMP)Wtsi> PMID:24721909
- Mitf (melanogenesis associated transcription factor): Mitf<mi-enu5>/Mitf<+> PMID:15081122; Mitf<mi-Mhdabcc2>/Mitf<+> PMID:15081122; Mitf<Mi>/Mitf<+> PMID:4392283; 10 more
- Rgsc1855: Rgsc1855/Rgsc1855<+>
- Ednrb (endothelin receptor type B): Ednrb<s-136H>/Ednrb<s-136H>; Ednrb<s-3Btlr>/Ednrb<s-3Btlr>
- Ptch1 (patched 1): Ptch1<mes>/Ptch1<mes>
- Kitl (kit ligand): Kitl<Sl>/Kitl<+> PMID:19874813; Kitl<Sl-20J>/Kitl<+> PMID:12881302; Kitl<Sl-17H>/Kitl<+>; 14 more
- Sox10 (SRY (sex determining region Y)-box 10): Sox10<gt>/Sox10<gt> PMID:3855546; Sox10<tm2(rtTA)Weg>/Sox10<+> PMID:15493017; Sox10<df10R>/Sox10<+> PMID:16245023; 8 more
- Rgsc1246: Rgsc1246/Rgsc1246<+>
- m5Sapc: m5Sapc/m5Sapc<+> PMID:16354937
- Dlp2: Dlp2<1R>/Dlp2<+>
- Pole4 (polymerase (DNA-directed), epsilon 4 (p12 subunit)): Pole4<tm1(KOMP)Vlcg>/Pole4<tm1(KOMP)Vlcg> PMID:29754823
- Themis (thymocyte selection associated): Spot/Spot<+>
- Tas2: Tas2/Tas2<+>
- Rack1 (receptor for activated C kinase 1): Rack1<tm1Sbif>/Rack1<+> PMID:23212600
- Pxdn (peroxidasin): Pxdn<mhdakta048>/Pxdn<mhdakta048> PMID:24895407
- Tyr (tyrosinase): Tyr<c>/Tyr<c-ch49H>
- Gtf2ird1 (general transcription factor II I repeat domain-containing 1): Gtf2ird1<Gt(XE465)Byg>/Gtf2ird1<+> PMID:19109438
- Mut607: Mut607/Mut607<+>
- Rgsc1520: Rgsc1520/Rgsc1520<+>
- Mhdadcc2: Mhdadcc2/?
- Hcfc1 (host cell factor C1): Hcfc1<em1Poche>/Y PMID:35013307; Hcfc1<em1Poche>/Hcfc1<em1Poche> PMID:35013307
- Pax3 (paired box 3): Pax3<Sp-2H>/Pax3<+>; Pax3<Sp>/Pax3<+>; Pax3<Sp-d>/Pax3<+> PMID:14170406; 17 more
- Mhdaali19: Mhdaali19/Mhdaali19<+>
- Skax7: Skax7/Skax7<+>
- Pfas (phosphoribosylformylglycinamidine synthase (FGAR amidotransferase)): Pfas<Sofa>/Pfas<+> PMID:26234751; Pfas<Sofa-2J>/Pfas<+> PMID:26234751; Pfas<Sofa-6J>/Pfas<+> PMID:26234751; 3 more
- Mhdasco7: Mhdasco7/Mhdasco7<+>
- Skc42: Skc42/Skc42<+>
- Mhdawbs1: Mhdawbs1/Mhdawbs1<+>
- Rgsc269: Rgsc269/Rgsc269<+>
- Cop1 (COP1, E3 ubiquitin ligase): Cop1<Gt(XR0653)1.1Wtsi>/Cop1<Gt(XR0653)1.1Wtsi> PMID:21403399
- Gli3 (GLI-Kruppel family member GLI3): Gli3<Xt-3H>/Gli3<+> PMID:5806166; Gli3<Mos1>/Gli3<+> PMID:18397875
- Mut1556: Mut1556/Mut1556<+>
- Gpr161 (G protein-coupled receptor 161): Gpr161<vl>/Gpr161<vl>
- Kit (Kit proto-oncogene receptor tyrosine kinase): Kit<W-39H>/Kit<+> PMID:10932191; Kit<tm1Bsm>/Kit<+> PMID:10716931; Kit<W-57J>/Kit<W-57J> PMID:9006068; 19 more
- Alm (anterior lenticonus with microphthalmia): Alm/Alm<+> PMID:3209064
- Vss: Vss/Vss<+>
- Lmx1a (LIM homeobox transcription factor 1 alpha): Lmx1a<dr-J>/Lmx1a<+> PMID:10842066; Lmx1a<dr-J>/Lmx1a<dr-J> PMID:10842066; Lmx1a<dr-2J>/Lmx1a<dr-2J>; 4 more
- Rgsc1461: Rgsc1461/Rgsc1461<+>
- Pcbd1 (pterin 4 alpha carbinolamine dehydratase/dimerization cofactor of hepatocyte nuclear factor 1 alpha (TCF1) 1): Pcbd1<tm1Grc>/Pcbd1<tm1Grc> PMID:12011081
- Rgsc803: Rgsc803/Rgsc803<+>
- tmgc17: tmgc17/tmgc17
- Tas6: Tas6/Tas6<+>
- Rpl38 (ribosomal protein L38): Rpl38<Ts>/Rpl38<+> PMID:14779008
- Rgsc117: Rgsc117/Rgsc117<+>
- Gpc3 (glypican 3): Gpc3<tm1Arge>/Gpc3<tm1Arge> PMID:11846487; Gpc3<tm1Arge>/Y PMID:11846487; Gpc3<tm1Arge>/Gpc3<+> PMID:11846487
- Myo10 (myosin X): Myo10<m1J>/Myo10<m1J>; Myo10<m1J>/Myo10<m1J> PMID:29229982; Myo10<tm1a(KOMP)Wtsi>/Myo10<tm1a(KOMP)Wtsi> PMID:29229982; 1 more
- rg: rg/rg
- Pax6 (paired box 6): Pax6<Sey-Dey>/Pax6<+> PMID:103464; Pax6<Sey-H>/Pax6<+> PMID:3794606
- Rps19 (ribosomal protein S19): Rps19<Mhdadsk3>/Rps19<+> PMID:18641651
- Bswt: Bswt/Bswt<+> PMID:18629060
- Gena172: Gena172/Gena172<+>
- Eif3c (eukaryotic translation initiation factor 3, subunit C): Eif3c<Xsl>/Eif3c<+>; Eif3c<Xs>/Eif3c<+>; Eif3c<Xs-J>/Eif3c<+>
- Rgsc71: Rgsc71/Rgsc71<+>
- Gena160: Gena160/Gena160<+>
- Rgsc1513: Rgsc1513/Rgsc1513<+>
- Mhdaali029: Mhdaali029/Mhdaali029<+>
- rs (recessive spotting): rs/rs; rs<2J>/rs<2J>; rs/rs PMID:4392283
- Rps7 (ribosomal protein S7): Rps7<Mtu>/Rps7<+> PMID:15384171; Rps7<Zma>/Rps7<+> PMID:23382688
- Tm26: Tm26/?
- Eef1a2 (eukaryotic translation elongation factor 1 alpha 2): stn/stn
- Tmgc19: Tmgc19/Tmgc19<+>; Tmgc19/Tmgc19
- Adamts20 (ADAM metallopeptidase with thrombospondin type 1 motif 20): Adamts20<sp2>/Adamts20<sp2>; Adamts20<m9Btlr>/Adamts20<m9Btlr>
- Mhdawbs011: Mhdawbs011/Mhdawbs011<+>
- Fk (fleck): Fk/Fk<+> PMID:5749972
- Plxnb2 (plexin B2): Plxnb2<tm1Matl>/Plxnb2<tm1Matl> PMID:21122816; Plxnb2<tm1a(EUCOMM)Wtsi>/Plxnb2<tm1a(EUCOMM)Wtsi> PMID:21122816
- Rpl24 (ribosomal protein L24): Rpl24<Bst>/Rpl24<+>
- Ph (patch deletion region): Ph/Ph<+> PMID:4392283
- Sema4c (sema domain, immunoglobulin domain (Ig), transmembrane domain (TM) and short cytoplasmic domain, (semaphorin) 4C): Sema4c<tm1Matl>/Sema4c<tm1Matl> PMID:21122816; Sema4c<m1Btlr>/Sema4c<m1Btlr>
- Mcoln3 (mucolipin 3): Mcoln3<Va-J>/Mcoln3<+> PMID:4557539; Mcoln3<Va-J>/Mcoln3<+> PMID:12209292
- Zic2 (zinc finger protein of the cerebellum 2): Zic2<Ku>/Zic2<+> PMID:10932191; Zic2<Ku>/Zic2<+> PMID:14651926
- Ruvbl2 (RuvB-like AAA ATPase 2): Ruvbl2<M1Btlr>/Ruvbl2<+> PMID:22761313
- Mhdawbs3: Mhdawbs3/Mhdawbs3<+>
- Tmgc21: Tmgc21/Tmgc21; Tmgc21/Tmgc21<+>
- Gem184: Gem184/Gem184<+>
- Rgsc1554: Rgsc1554/Rgsc1554<+>
- Magoh (mago homolog, exon junction complex core component): Magoh<tm1d(KOMP)Dlsi>/Magoh<+> PMID:24771530

Phenotype: belly spot
the appearance of a round area of white fur on the belly
Identifier: MP:0000373
Parent terms: is a white spotting
